Organism: Xenopus tropicalis
Source: Gene Ontology annotations
Aspect: biological process
Evidence codes: IEA electronic annotation; ISS sequence or structural similarity

Genes annotated directly (2):
- foxc1 (forkhead box C1): acts upstream of or within, ISS
- gpr35 (G protein-coupled receptor 35): acts upstream of or within, IEA

Further genes annotated to more specific terms (4):
- sh2b3 (SH2B adaptor protein 3)
- wbp1l (WW domain binding protein 1 like)
- mpl (MPL proto-oncogene, thrombopoietin receptor)
- cxcl12 (C-X-C motif chemokine ligand 12)

GO term: chemokine-mediated signaling pathway
The series of molecular signals initiated by a chemokine binding to its receptor on the surface of a target cell, and ending with the regulation of a downstream cellular process, e.g. transcription.
Identifier: GO:0070098
Synonyms: chemokine-mediated signalling pathway
Parent terms: is a G protein-coupled receptor signaling pathway; is a cytokine-mediated signaling pathway; part of cellular response to chemokine
Child terms with annotated genes: chemokine (C-X-C motif) ligand 12 signaling pathway (2); C-X-C chemokine receptor CXCR4 signaling pathway (2); thrombopoietin-mediated signaling pathway (2)
